MAP3K11 (mitogen-activated protein kinase kinase kinase 11)
Homo sapiens, KEA3, GTEx.coexp library

Content: genes co-expressed with the kinase across GTEx samples

Co-expressed genes (299):
RNF166, FLOT2, LINC01410, ABTB1, ITGB2, GIMAP5, PLEKHO2, TBC1D10C, IKZF1, ARHGDIB, TCIRG1, RNF135, ARHGAP4, GIMAP1, PRKD2, DOK3, MXD3, CSF2RB, VSIR, CD33, ICAM2, PTPN6, STARD3, HCLS1, USF1,
VAV1, RNASE6, LCP2, BIN2, GIMAP7, IFITM1, MS4A6A, IGFLR1, GIMAP2, ISG20, PARP9, IL17RA, CLEC7A, THEMIS2, OSTF1, PPM1F, LIMD2, SIGIRR, HLA-C, PSTPIP1, MIR3667HG, LILRA2, TSPAN14, SLC15A3, FKBP15,
TMEM150B, SP140L, CNPY3, AOAH, VASP, PPP1R18, FLI1, CYBA, EDEM2, ARHGAP30, GIMAP8, SIPA1, PIK3R5, BEST1, CASP1, ARHGAP9, RARA-AS1, SLC19A1, LITAF, PPM1M, PHF12, PARP12, PTPN18, IFNGR1, ALOX5,
PHYKPL, GAB3, SCARF1, CASP4LP, ICAM3, GNB2, SLC12A9, HLA-F, IMPDH1, FMNL1, ZNF276, LRRC25, CARD16, BCL3, PTAFR, RIPK3, ZDHHC18, FES, SAP25, SHISA5, HLX, JAK3, SIGLEC9, ST8SIA4, GUSB,
FCGRT, PXN, ARHGAP15, GRAP2, CASP10, NDOR1, ALPK1, ARAP1, CARD9, CARD8, LILRA1, PRKCD, RGS19, TBXAS1, SH2D3C, PGS1, AIF1, LAIR1, DEF6, CLN3, SH3BP2, ALDH3B1, TAPBP, RHBDF2, GALK1,
SP110, RAB43, JAML, IFI35, PRAM1, MIIP, SELPLG, CASP8, MBOAT1, HLA-A, SNX20, IL10RA, PRR14, ZNF467, PSMB8-AS1, LILRA6, TYK2, CSF2RA, PLCB2, MYD88, IL10RB, WAS, UNC13D, ELF4, ITGAX,
ADAP2, CTDSP1, IRF1, RIN3, TIPE2, CORO1A, S1PR4, TYROBP, ITGB2-AS1, SIGLEC10, FGR, EML3, GPR108, TAL1, TAFAZZIN, DOK1, NOTCH1, C16orf54, CYTH4, SENCR, CASP2, RPS6KA1, MGAT1, APOBR, NCF4,
HLA-B, ATG16L2, SECTM1, STX11, DDX60L, MS4A4E, CCND3, FGD3, MFNG, LST1, IGSF6, CORO7, CYBC1, CRTC2, INPP5D, PYGL, NLRC5, STX10, LILRB2, IRF9, OSCAR, SPI1, PTPRE, DISC1, RHOG,
MAP3K3, CDC42SE1, RASGRP4, TMEM273, ARAP3, CD1D, CASP4, GSTK1, DPEP2, IL27RA, APBB1IP, NUMB, PELATON, RASSF1, UNC93B1, ARPC1B, BTN3A3, SIGLEC14, CACNA2D4, HCK, PYCARD, CLEC4A, NMI, HLA-E, CD300C,
FRMD8, ARHGAP25, ARHGAP45, FERMT3, MLKL, NCF1B, VENTX, LINC00528, GNAI2, SOWAHD, KCNE3, TYMP, RNPEPL1, RENBP, GLIPR2, ARRB2, CD4, GAPT, PSMB8, PARVG, ADGRE2, GIMAP6, COTL1, LINC02908, C1orf162,
ADAM8, SIGLEC7, RNASET2, STK38, PSMB9, TMC6, SYK, TAGLN2, SIRPB2, ARHGAP19, STX4, MICAL1, SH3TC1, ADPGK, TNFRSF14, GIMAP4, TEPSIN, SAP30BP, TNFRSF1A, GMFG, NECAP2, OGFR, NADK, ZBTB48, ALDH16A1,
GSDMD, SHKBP1, STXBP2, HLA-DMA, GRK2, MYO1F, FCER1G, CFP, IFNAR2, IFNGR2, GPSM3, ARHGEF1, CD300LF, B2M, CMTM7, CASKIN2, CARD8-AS1, AGTRAP, IRAK4, ANXA2R, SDCBP, HELZ2, GMIP, TRIM21
